Susceptibility to viral and mycobacterial infection
Homo sapiens, DisGeNET, all sources

UMLS: C4755296
Class: Disease or Syndrome

Score below 0.1, mostly text-mined (11):
STAT1, IFNGR2, TNF, CD36, IFNA1, IFNA13, IFNG, IFNGR1, IL12RB1, JAK2, IRF9
